muscle tissue development
Canis lupus familiaris, Gene Ontology annotations

The progression of muscle tissue over time, from its initial formation to its mature state. Muscle tissue is a contractile tissue made up of actin and myosin fibers.

Identifier: GO:0060537
Parent terms: is a tissue development; is a animal gross anatomical part developmental process
Child terms with annotated genes: striated muscle tissue development (110); smooth muscle tissue development (12)
Aspect: biological process
Evidence codes: IBA biological aspect of ancestor; IEA electronic annotation

Genes annotated directly (4):
- CSRP1 (cysteine and glycine rich protein 1): involved in, IEA
- CSRP2 (cysteine and glycine rich protein 2): involved in, IEA
- CSRP3 (cysteine and glycine rich protein 3): involved in, IBA; IEA
- SRPK3 (SRSF protein kinase 3): involved in, IEA

Further genes annotated to more specific terms (117):
- ACTN2 (actinin alpha 2)
- ACVR1 (activin A receptor type 1)
- ALPK2 (alpha kinase 2)
- ALPK3 (alpha kinase 3)
- ANHX (anomalous homeobox)
- ANKRD1 (ankyrin repeat domain 1)
- ASB2 (ankyrin repeat and SOCS box containing 2)
- BMP10 (bone morphogenetic protein 10)
- BMP4 (bone morphogenetic protein 4)
- BMP7 (bone morphogenetic protein 7)
- BMPR1A (bone morphogenetic protein receptor type 1A)
- CAV2 (caveolin 2)
- CFLAR (CASP8 and FADD like apoptosis regulator)
- CHRND (cholinergic receptor nicotinic delta subunit)
- DIPK2A (divergent protein kinase domain 2A)
- DLL4 (delta like canonical Notch ligand 4)
- DMD (dystrophin)
- DSG2 (desmoglein 2)
- DSP (desmoplakin)
- EDNRA (endothelin receptor type A)
- EFEMP2 (EGF containing fibulin extracellular matrix protein 2)
- ENG (endoglin)
- FHL2 (four and a half LIM domains 2)
- FHOD3 (formin homology 2 domain containing 3)
- FOXH1 (forkhead box H1)
- FOXP2 (forkhead box P2)
- GATA5 (GATA binding protein 5)
- GATA6 (GATA binding protein 6)
- GREM1 (gremlin 1, DAN family BMP antagonist)
- HAND1 (heart and neural crest derivatives expressed 1)
- HEY2 (hes related family bHLH transcription factor with YRPW motif 2)
- IRX3 (iroquois homeobox 3)
- ISL1 (ISL LIM homeobox 1)
- KDM6B (lysine demethylase 6B)
- KLHL40 (kelch like family member 40)
- KLHL41 (kelch like family member 41)
- LEMD2 (LEM domain nuclear envelope protein 2)
- LMOD3 (leiomodin 3)
- LRRC10 (leucine rich repeat containing 10)
- MAML1 (mastermind like transcriptional coactivator 1)
- MED1 (mediator complex subunit 1)
- MEGF10 (multiple EGF like domains 10)
- MESP1 (mesoderm posterior bHLH transcription factor 1)
- MSC (musculin)
- MSTN (myostatin)
- MYBPC3 (myosin binding protein C3)
- MYF5 (myogenic factor 5)
- MYF6 (myogenic factor 6)
- MYH11 (myosin heavy chain 11)
- MYH14 (myosin heavy chain 14)
- MYL11 (myosin light chain 11)
- MYL2 (myosin light chain 2)
- MYL3 (myosin light chain 3)
- MYL7 (myosin light chain 7)
- MYLK (myosin light chain kinase)
- MYLK2 (myosin light chain kinase 2)
- MYLK3 (myosin light chain kinase 3)
- MYOCD (myocardin)
- MYOD1 (myogenic differentiation 1)
- MYOG (myogenin)
- MYORG (myogenesis regulating glycosidase)
- MYOZ2 (myozenin 2)
- MYOZ3 (myozenin 3)
- NDUFV2 (NADH:ubiquinone oxidoreductase core subunit V2)
- NEB (nebulin)
- NEBL (nebulette)
- NKX2-6 (NK2 homeobox 6)
- NOG (noggin)
- NOTCH1 (notch receptor 1)
- NPHS1 (NPHS1 adhesion molecule, nephrin)
- NPR2 (natriuretic peptide receptor 2)
- NRAP (nebulin related anchoring protein)
- OSR1 (odd-skipped related transcription factor 1)
- PAX7 (paired box 7)
- PDGFRA (platelet derived growth factor receptor alpha)
- PDGFRB (platelet derived growth factor receptor beta)
- PGM5 (phosphoglucomutase 5)
- PKD2 (polycystin 2, transient receptor potential cation channel)
- PKP2 (plakophilin 2)
- PLEC (plectin)
- POPDC1 (popeye domain cAMP effector 1)
- POPDC2 (popeye domain cAMP effector 2)
- POPDC3 (popeye domain cAMP effector 3)
- POU4F1 (POU class 4 homeobox 1)
- PRICKLE1 (prickle planar cell polarity protein 1)
- PROX1 (prospero homeobox 1)
- RTL1 (retrotransposon Gag like 1)
- RYR1 (ryanodine receptor 1)
- S1PR1 (sphingosine-1-phosphate receptor 1)
- SELENON (selenoprotein N)
- SEMA3C (semaphorin 3C)
- SGCD (sarcoglycan delta)
- SGCG (sarcoglycan gamma)
- SGCZ (sarcoglycan zeta)
- SHOX2 (SHOX homeobox 2)
- SIK1 (salt inducible kinase 1)
- SIX1 (SIX homeobox 1)
- SIX4 (SIX homeobox 4)
- SMAD4 (SMAD family member 4)
- SMAD7 (SMAD family member 7)
- SMO (smoothened, frizzled class receptor)
- STRA6 (signaling receptor and transporter of retinol STRA6)
- TBX20 (T-box transcription factor 20)
- TBX5 (T-box transcription factor 5)
- TCAP (titin-cap)
- TCF21 (transcription factor 21)
- TFAP2B (transcription factor AP-2 beta)
- TGFB1 (transforming growth factor beta 1)
- TGFB2 (transforming growth factor beta 2)
- TNNC1 (troponin C1, slow skeletal and cardiac type)
- TNNT2 (troponin T2, cardiac type)
- TTN (titin)
- VPS54 (VPS54 subunit of GARP complex)
- VRK3 (VRK serine/threonine kinase 3)
- WNT3A (Wnt family member 3A)
- ZFPM1 (zinc finger protein, FOG family member 1)
- ZFPM2 (zinc finger protein, FOG family member 2)
